Organism: Caenorhabditis elegans
Source: Gene Ontology annotations
Aspect: biological process
Evidence codes: IGI genetic interaction; IMP mutant phenotype

Genes annotated directly (6):
- avr-14 (Ig-like domain-containing protein;Neurotransmitter-gated ion-channel ligand-binding domain-containing protein): involved in, IGI with avr-15 PMID:16527366; IGI with glc-1 PMID:16527366; IMP PMID:16527366
- avr-15 (Ig-like domain-containing protein;Neurotransmitter-gated ion-channel transmembrane domain-containing protein): involved in, IGI with avr-14 PMID:16527366; IGI with glc-1 PMID:16527366; IMP PMID:16527366
- bas-1 (Aromatic-L-amino-acid decarboxylase): involved in, IGI with cat-4 PMID:10896158; IMP PMID:10896158
- glc-1 (Glutamate-gated chloride channel alpha): involved in, IGI with avr-14 PMID:16527366; IGI with avr-15 PMID:16527366; IMP PMID:16527366
- pdf-1 (Pigment dispersing factor homolog pdf-1): involved in, IMP PMID:23143519
- pdfr-1 (Calcitonin receptor-like protein 1): involved in, IMP PMID:23143519

GO term: locomotion involved in locomotory behavior
Self-propelled movement of a cell or organism from one location to another in a behavioral context; the aspect of locomotory behavior having to do with movement.
Identifier: GO:0031987
Synonyms: locomotion during locomotory behaviour
Parent terms: is a locomotion; part of locomotory behavior
